negative regulation of epithelial cell differentiation involved in kidney development
Homo sapiens, Gene Ontology annotations

Any process that stops, prevents or reduces the frequency, rate or extent of epithelial cell differentiation involved in kidney development.

Identifier: GO:2000697
Parent terms: is a negative regulation of epithelial cell differentiation; is a regulation of epithelial cell differentiation involved in kidney development
Regulates: negatively regulates epithelial cell differentiation involved in kidney development
Child terms with annotated genes: negative regulation of mesenchymal to epithelial transition involved in metanephros morphogenesis (1); negative regulation of nephron tubule epithelial cell differentiation (2)
Aspect: biological process
Evidence codes: IEA electronic annotation; ISS sequence or structural similarity

Genes annotated directly (1):
- MMP9 (matrix metallopeptidase 9): involved in, ISS (occurs in mesenchymal stem cell of adipose tissue); IEA

Further genes annotated to more specific terms (2):
OSR1, STAT1
